fluocinonide
Homo sapiens, DSigDB

Evidence: PubChem bioassay activity

Targets (4):
- AR (androgen receptor): Potency 0.0032 uM
- DRD1 (dopamine receptor D1)
- NR3C1 (nuclear receptor subfamily 3 group C member 1): Potency 0.0064 uM; Ratio Potency (uM) 0.00695572 uM
- WEE1 (WEE1 G2 checkpoint kinase)
